# cerebellar ataxia, impaired intellectual development, and dysequilibrium syndrome 1

Organism: Caenorhabditis elegans
Source: Alliance of Genome Resources disease annotations
Evidence codes: IEA electronic annotation

A cerebellar ataxia, impaired intellectual development, and dysequilibrium syndrome that has material basis in homozygous or compound heterozygous mutation in the VLDLR gene, which encodes the very low density lipoprotein receptor, on chromosome 9p24.2.

Associated genes (1):
- gldi-2 (EGF-like domain-containing protein): implicated via orthology, IEA based on VLDLR (Hsa)

Identifier: DOID:0070556
Synonyms: CAMRQ1; CAMRQ syndrome 1; cerebellar ataxia and mental retardation with or without quadrupedal locomotion 1; CEREBELLAR ATAXIA, INTELLECTUAL DISABILITY, AND DYSEQUILIBRIUM SYNDROME 1; cerebellar ataxia, mental retardation, and disequilibrium syndrome 1; cerebellar ataxia, mental retardation, and dysequilibrium syndrome 1
Parent terms: is a cerebellar ataxia, impaired intellectual development, and dysequilibrium syndrome
